# endocytosis involved in viral entry into host cell

Organism: Xenopus laevis
Source: Gene Ontology annotations
Aspect: biological process
Evidence codes: IEA electronic annotation

Any endocytosis that is involved in the uptake of a virus into a host cell.

Genes annotated directly (1):
- tpcn1.L (two pore segment channel 1 L homeolog): acts upstream of or within, IEA

Identifier: GO:0075509
Synonyms: viral penetration via endocytosis followed by endosome disruption; virus endocytosis by host
Parent terms: is a symbiont entry into host cell
